Organism: Mus musculus
Source: Enrichr library MGI Mammalian Phenotype 2017
Set type: genes associated with a phenotype

Genes (13):
Ryr1, Mecp2, Egr2, Phox2a, Arid4a, Hcrt, Pitx3, Agl, Mxra7, Epas1, Hif1an, Foxp2, Drd2

Gene list: MP:0005573 increased pulmonary respiratory rate
